# PD179503

Organism: Homo sapiens
Source: Probes & Drugs

Targets (6):
- APH1A (aph-1A gamma-secretase subunit): biochemical pActivity 5.83
- APH1B (aph-1B gamma-secretase subunit): biochemical pActivity 5.83
- NCSTN (nicastrin): biochemical pActivity 5.83
- PSEN1 (presenilin 1): biochemical pActivity 5.83
- PSEN2 (presenilin 2): biochemical pActivity 5.83
- PSENEN (presenilin enhancer, gamma-secretase subunit): biochemical pActivity 5.83
